Gene set: MP_PANCREAS_HYPOPLASIA
Species: Mus musculus
Database: MSigDB 2026.2.Mm, Mammalian Phenotype Ontology
Description: decrease in the number of normal cells in normal arrangement in the pancreas, typically resulting in decreased size
Exact source: MP:0009111

Members (6):
- Atf4 (activating transcription factor 4)
- Onecut1 (one cut domain, family member 1)
- Pbx1 (pre B cell leukemia homeobox 1)
- Pdx1 (pancreatic and duodenal homeobox 1)
- Rdh10 (retinol dehydrogenase 10 (all-trans))
- Thbs1 (thrombospondin 1)
